Organism: Homo sapiens
Source: Harmonizome dataset GO Molecular Function Annotations 2015
Set type: molecular function

Genes (161):
SPINK4, WFIKKN1, ITIH6, SPINK8, WFDC3, ADRM1, RECK, COL4A3, CARD18, SERPINB6, SERPIND1, COL7A1, CRIM1, AMBP, SERPINA4, RPS6KA1, SPINK5, SPINT4, SPINK2, WFDC1, WFDC13, SERPINB12, SERPINB1, SERPINF1, PRDX5,
SERPINB10, CD109, COL6A3, USP14, A2M, SERPINA7, CST6, SERPINB3, SPINT2, SERPINI2, LEF1, SPINT1, KNG1, SPINK1, SERPINB4, NLRC4, NAIP, CST7, CARD16, UCHL5, ITIH4, PAPLN, SLPI, ITIH1, BIRC6,
CSTA, RENBP, WFDC12, SERPINH1, SERPINA9, SPINT3, CD27, ARRB1, FETUB, SERPINA5, SERPINF2, BIRC3, TFPI2, BIRC2, PI3, AHSG, PSME3, WFDC8, C5, SPINK9, SPOCK1, LXN, WFDC10A, SERPINA6, CPAMD8,
NOL3, SERPINB7, OPRPN, CST3, CST8, CST5, SERPINB13, LCN1, SERPINB5, HMSD, SERPINA3, COL28A1, BIRC7, BST2, SERPINB9, CARD17P, FURIN, SERPINI1, CST9, BIRC5, ITIH5, CST1, PSME1, CST11, ANOS1,
SPINK6, SERPINE1, AGT, APLP2, TIMP2, SERPINB8, SERPINA11, WFDC5, AVP, APP, SFRP2, TNFSF14, CST4, SERPINB11, TIMP4, PRDX3, CRB2, SNCA, ITIH2, TIMP1, TNFAIP8, SPINK14, SPINK13, SERPINE2, GAS6,
PROS1, PSMF1, SERPINE3, XIAP, TFAP2B, SERPINA12, CST9L, C3, CSTB, CAST, ITIH3, RPS6KA3, CST2, SERPINB2, MT3, SPINK7, TIMP3, PEBP1, PTTG1, HRG, WFIKKN2, BIRC8, VIL1, TFPI, DPEP1,
PCSK1N, CSTL1, SERPINC1, SERPINA10, PSMD14, SERPING1, WFDC2, SPP2, SPOCK3, NGF, SERPINA1

Gene set: endopeptidase regulator activity
Modulates the activity of a peptidase, any enzyme that hydrolyzes nonterminal peptide bonds in polypeptides. (Gene Ontology, GO_0061135)
Link: http://amigo.geneontology.org/amigo/term/GO:0061135
